Organism: Mus musculus
Source: Enrichr library CellMarker 2024
Set type: marker genes of a cell type
Resource: http://bio-bigdata.hrbmu.edu.cn/CellMarker/

Genes (33):
- Mlf1 (myeloid leukemia factor 1)
- Ccdc39 (coiled-coil domain containing 39)
- Lrrc36 (leucine rich repeat containing 36)
- Cfap299 (cilia and flagella associated protein 299)
- Stk33 (serine/threonine kinase 33)
- Tekt4 (tektin 4)
- Lrriq1 (leucine-rich repeats and IQ motif containing 1)
- Efhc1 (EF-hand domain (C-terminal) containing 1)
- Cfap52 (cilia and flagella associated protein 52)
- Cd24a (CD24a antigen)
- Cfap70 (cilia and flagella associated protein 70)
- Fank1 (fibronectin type 3 and ankyrin repeat domains 1)
- Dnai2 (dynein axonemal intermediate chain 2)
- Ift54 (intraflagellar transport 54)
- Kif9 (kinesin family member 9)
- Sox2 (SRY (sex determining region Y)-box 2)
- Ncs1 (neuronal calcium sensor 1)
- Dnali1 (dynein, axonemal, light intermediate polypeptide 1)
- Dnph1 (2'-deoxynucleoside 5'-phosphate N-hydrolase 1)
- Deup1 (deuterosome assembly protein 1)
- Lrrc23 (leucine rich repeat containing 23)
- Spag17 (sperm associated antigen 17)
- Cfap126 (cilia and flagella associated protein 126)
- Tmem212 (transmembrane protein 212)
- Hs6st2 (heparan sulfate 6-O-sulfotransferase 2)
- Lrrc74b (leucine rich repeat containing 74B)
- Enkur (enkurin, TRPC channel interacting protein)
- Dnaaf1 (dynein, axonemal assembly factor 1)
- Cfap45 (cilia and flagella associated protein 45)
- Dnah3 (dynein, axonemal, heavy chain 3)
- Ccdc40 (coiled-coil domain containing 40)
- Foxj1 (forkhead box J1)
- Mcidas (multiciliate differentiation and DNA synthesis associated cell cycle protein)

Gene list: Ciliated Cell Lung Mouse
